decreased rRNA transcription
Schizosaccharomyces pombe, PomBase single-locus phenotype annotations

A cellular process phenotype observed in the vegetative growth phase of the life cycle in which transcription of ribosomal DNA into ribosomal RNA occurs to a lower extent than normal.

Identifier: FYPO:0004009
Synonyms: decreased rDNA transcription; decreased ribosomal RNA transcription; decreased rRNA transcription during vegetative growth; reduced rRNA transcription
Parent terms: is a decreased transcription during vegetative growth

Genes whose perturbation gives this phenotype (5):
- cbp1 (ARS-binding protein Cbp1): cbp1delta (deletion, quantitative PCR) PMID:40132111
- pol5 (DNA-directed DNA polymerase Pol5): pol5+ (wild_type, Knockdown, transcript expression level) PMID:16816948
- rpa49 (DNA-directed RNA polymerase I complex subunit Rpa49): rpa51delta::ura4+ (disruption, Not assayed or wild type, transcript expression level) PMID:12893961
- top2 (DNA topoisomerase II): top2-191 (unknown, Not assayed or wild type, transcript expression level) PMID:2839305
- tor1 (TORC2 serine/threonine protein kinase Tor1): tor1delta (deletion, transcript expression level) PMID:41258116
